Organism: Homo sapiens
Source: miEAA, miRTarBase mature

microRNAs (53):
- hsa-miR-7158-3p
- hsa-miR-142-5p
- hsa-miR-6783-5p
- hsa-miR-548z
- hsa-miR-3148
- hsa-miR-5590-3p
- hsa-miR-548bb-3p
- hsa-miR-497-5p
- hsa-miR-3120-3p
- hsa-miR-302f
- hsa-miR-642b-3p
- hsa-miR-548h-3p
- hsa-miR-4325
- hsa-miR-4760-3p
- hsa-miR-4266
- hsa-miR-335-5p
- hsa-miR-424-3p
- hsa-miR-195-5p
- hsa-miR-1324
- hsa-miR-424-5p
- hsa-miR-4668-5p
- hsa-miR-19b-3p
- hsa-miR-4735-3p
- hsa-miR-15a-5p
- hsa-miR-6838-5p
- hsa-miR-6857-3p
- hsa-miR-4502
- hsa-miR-6835-3p
- hsa-miR-3136-5p
- hsa-miR-6080
- hsa-miR-4682
- hsa-miR-4282
- hsa-miR-15b-5p
- hsa-miR-139-5p
- hsa-miR-31-3p
- hsa-miR-3611
- hsa-miR-7-5p
- hsa-miR-18a-5p
- hsa-miR-18b-5p
- hsa-miR-4439
- hsa-miR-6855-3p
- hsa-miR-548d-3p
- hsa-miR-103a-3p
- hsa-miR-4422
- hsa-miR-4457
- hsa-miR-3646
- hsa-miR-340-5p
- hsa-miR-642a-3p
- hsa-miR-199a-5p
- hsa-miR-16-5p
- hsa-miR-6888-5p
- hsa-miR-548ac
- hsa-miR-4513

microRNA set: PDE4D
